# Muscarinic acetylcholine receptor 2 and 4 signaling pathway

Organism: Homo sapiens
Source: PANTHER Pathway, Enrichment Map gene sets

Genes (37):
GNB1 CHRM2 PRKAR2A GNB5 GNB4 GNAI3 KCNJ3 GNAI2 PRKAR1B GNAT2 GNB3 GNG4 SLC18A3 GNG11 KCNJ5 PRKAR1A GNB2 GNGT2 KCNJ6 CHRM4 ADCY10 GNG3 PRKACG PRKACA PRKACB
GNAT1 PRKX GNG7 SLC5A7 GNAI1 GNAO1 GNG5 GNG10 PRKAR2B KCNJ9 SLC6A8 GNG8

Identifier: P00043
